# Leber congenital amaurosis 5

Organism: Rattus norvegicus
Source: Rat Genome Database disease ontology annotations
Evidence codes: ISO sequence orthology; ISS sequence or structural similarity

A Leber congenital amaurosis that is characterized by severe visual dysfunction, nystagmus, the oculodigital sign, and a normal fundus with onset in infancy and has material basis in mutation in the LCA5 gene on chromosome 6q14.1.

Genes annotated directly (2):
- Lca5 (lebercilin LCA5): ISO from CTD; ISO from OMIM; ISO from ClinVar PMID:16199547; 1 more
- Pou1f1 (POU class 1 homeobox 1): ISO from ClinVar PMID:25741868

Identifier: DOID:0110215
Synonyms: LCA5; LCA5-related condition; LCA5-related disorders; LCA5-related retinopathy; Leber congenital amaurosis, type 5
Parent terms: is a autosomal recessive disease; is a Leber congenital amaurosis
